GO term: hepatocyte dedifferentiation
Species: Homo sapiens
Database: Gene Ontology annotations
Description: The process in which a hepatocyte (specialized epithelial cell of the liver) loses the structural or functional features that characterize it in the mature organism, or some other relatively stable phase of the organism's life history. Under certain conditions, these cells can revert back to the features of the stem cells that were their ancestors.
Identifier: GO:1990828
Parent terms: is a cell dedifferentiation
Aspect: biological process
Evidence codes: IEA electronic annotation

Genes annotated directly (1):
- HNRNPD (heterogeneous nuclear ribonucleoprotein D): involved in, IEA
